WNT9B (Homo sapiens): relations recorded in MSigDB transcription factor motif sets

WNT9B has its expression controlled by ESR1; FOXN1; HMGA1; MYB; PBX1; SP1; SPI1; STAT6; TCF3.